Relations of Homo sapiens HEATR9 in curated interaction databases, through Pathway Commons

HEATR9 interacts with H2BC21 (IntAct/BioGRID) [PMID 30021884]; HEMK1 (IntAct/BioGRID) [PMID 32296183]; KLF13 (IntAct) [PMID 17513757].